cell adhesion involved in heart morphogenesis
Bos taurus, Gene Ontology annotations

The attachment of a cell, either to another cell or to an underlying substrate such as the extracellular matrix, via cell adhesion molecules that contributes to the shaping of the heart.

Identifier: GO:0061343
Parent terms: is a cell adhesion; part of heart morphogenesis
Child terms with annotated genes: endocardial cushion fusion (1)
Aspect: biological process
Evidence codes: IEA electronic annotation

Genes annotated directly (1):
- FLRT2 (fibronectin leucine rich transmembrane protein 2): involved in, IEA

Further genes annotated to more specific terms (1):
GATA5
